# D-glutamic acid

Organism: Homo sapiens
Source: Probes & Drugs

Targets (18):
- CHRM1 (cholinergic receptor muscarinic 1): biochemical pActivity 5.35
- CYP1A2 (cytochrome P450 family 1 subfamily A member 2): biochemical pActivity 4.5
- CYP3A4 (cytochrome P450 family 3 subfamily A member 4): biochemical pActivity 4.6
- FFP: biochemical pActivity 4.3
- GRIK1 (glutamate ionotropic receptor kainate type subunit 1): biochemical pActivity 4.11
- GRIK2 (glutamate ionotropic receptor kainate type subunit 2): biochemical pActivity 4.11
- GRIK3 (glutamate ionotropic receptor kainate type subunit 3): biochemical pActivity 4.11
- GRIK4 (glutamate ionotropic receptor kainate type subunit 4): biochemical pActivity 4.11
- GRIK5 (glutamate ionotropic receptor kainate type subunit 5): biochemical pActivity 4.11
- GRM1 (glutamate metabotropic receptor 1): biochemical pActivity 5.0
- GRM2 (glutamate metabotropic receptor 2): biochemical pActivity 5.4
- GRM3 (glutamate metabotropic receptor 3): biochemical pActivity 5.05
- GRM4 (glutamate metabotropic receptor 4): biochemical pActivity 4.92
- GRM5 (glutamate metabotropic receptor 5): biochemical pActivity 5.36
- GRM6 (glutamate metabotropic receptor 6): biochemical pActivity 4.7
- LEF: biochemical pActivity 4.7
- MURI: biochemical pActivity 4.25
- PKM (pyruvate kinase M1/2): biochemical pActivity 8.3
